Gene list: LINC02190
Species: Homo sapiens
Database: Enrichr library lncHUB lncRNA Co-Expression
Set type: genes whose expression correlates most with the named gene across public RNA-seq samples
Resource: https://amp.pharm.mssm.edu/lnchub/

Genes (100):
RPS26, TNNI3, SPEM1, UBQLN3, KIF2B, BRICD5, CYLC2, ZPBP, PTGDS, SCP2D1, PRR30, ODF1, HMX1, PDHA2, MRPL28, LDHC, CMTM2, P2RY11, SPATA19, ANKRD7, LELP1, MGAT4D, FAM236B, SEPTIN12, P3R3URF,
PRM1, ACTL7B, SSMEM1, TKTL2, TMCO5A, OR4C46, OR51V1, ADAM30, GARIN3, IQCF2, CAPZA3, MBLAC1, TSACC, MAFA, ZCCHC13, RNF151, TRAPPC2L, PPIAL4G, IQCF3, OR6C75, PAPOLB, PRM2, CETN1, FAM236A, OR4C12,
PPIAL4C, EPPIN, NDUFA11, POM121L12, DNLZ, C16orf78, DNAJB8, CCT8L2, IRGC, TPD52L3, FAM24A, TEX51, ACTL7A, ACSBG2, OOSP2, FSCB, EPPIN-WFDC6, BPIFA3, C20orf173, SUN5, C16orf82, ACTL9, ZNRF4, C10orf62, TSSK1B,
C10orf53, TNP2, CCDC42, OR8K1, TEX38, PRM3, CCDC28B, CATSPERZ, PHF7, SPATA3, HMGB4, TEX44, PPP3R2, H1-7, ACTRT2, SPPL2C, CIMIP4, PRKACG, SPEM2, BOD1L2, GK2, CCDC70, PGK2, FAM47B, ELOB
